Compound: PD232002
Species: Homo sapiens
Database: Probes & Drugs

Targets (9):
- RAB9A (RAB9A, member RAS oncogene family): biochemical pActivity 6.35
- HPGD (15-hydroxyprostaglandin dehydrogenase): biochemical pActivity 4.85
- RORC (RAR related orphan receptor C): biochemical pActivity 5.2
- MAPT (microtubule associated protein tau): biochemical pActivity 5.1
- PHKA2 (phosphorylase kinase regulatory subunit alpha 2): biochemical pActivity 4.6
- ALDH1A1 (aldehyde dehydrogenase 1 family member A1): biochemical pActivity 4.75
- SMN1 (survival of motor neuron 1, telomeric): biochemical pActivity 5.5
- NPC1 (NPC intracellular cholesterol transporter 1): biochemical pActivity 5.5
- LMNA (lamin A/C): biochemical pActivity 5.2
